TG(20:1(11Z)/22:0/18:3(9Z,12Z,15Z))
Homo sapiens, Harmonizome dataset HMDB Metabolites of Enzymes

Link: http://www.hmdb.ca/metabolites/HMDB50407
Set type: metabolite
Association: protein-metabolite associations by manual literature curation
Measurement: association by literature curation

Genes (34):
PNPLA3, PNLIPRP1, CETP, CPT1A, CPT1B, MOGAT2, MOGAT1, MGLL, APOA1, DGAT2, APOA5, MOGAT3, APOB, CPT2, SLC27A1, CEL, PNLIP, P4HB, APOC3, LIPC, CD36, PNPLA4, DGAT1, APOA4, LPL,
LIPA, CES1, PNLIPRP2, LIPF, APOE, PLB1, LIPE, LIPG, MTTP
